# Pcdhb13

Organism: Mus musculus
Source: miEAA, miRTarBase mature

microRNAs (7):
mmu-miR-1195 mmu-miR-139-5p mmu-miR-3082-5p mmu-miR-3089-5p mmu-miR-5135 mmu-miR-759 mmu-miR-804
